Organism: Mus musculus
Source: Mouse Genome Informatics, Mammalian Phenotype annotations of single-gene genotypes

Genes whose perturbation gives this phenotype (4):
- Ren1 (renin 1 structural): Ren1<tm1Tkh>/Ren1<tm1Tkh> PMID:15563565
- Ace (angiotensin I converting enzyme): Ace<tm8.1Keb>/Ace<tm8.1Keb> PMID:18158355; Ace<tm1Unc>/Ace<tm1Unc> PMID:16001071
- Acvrl1 (activin A receptor, type II-like 1): Acvrl1<tm1Enl>/Acvrl1<+> PMID:26398936
- Agtr1a (angiotensin II receptor, type 1a): Agtr1a<tm1Ecl>/Agtr1a<tm1Ecl> PMID:17607364

Phenotype: decreased circulating angiotensin II level
reduced concentration in the blood of angiotensin II, a vasoactive octapeptide produced by the action of angiotensin-converting enzyme on angiotensin I; it acts directly on vascular smooth muscle as a potent vasoconstrictor, affects cardiac contractility and heart rate through its action on the sympathetic nervous system, and alters renal sodium and water absorption through its ability to stimulate the zona glomerulosa cells of the adrenal cortex to synthesize and secrete aldosterone
Identifier: MP:0031231
Synonyms: reduced circulating angiotensin II level
Parent terms: is a decreased circulating hormone level; is a decreased angiotensin II level; is a abnormal circulating angiotensin II level
